Gene set: PRKACA
Species: Homo sapiens
Database: Harmonizome dataset Pathway Commons Protein-Protein Interactions
Description: protein kinase, cAMP-dependent, catalytic, alpha. This gene encodes one of the catalytic subunits of protein kinase A, which exists as a tetrameric holoenzyme with two regulatory subunits and two catalytic subunits, in its inactive form. cAMP causes the dissociation of the inactive holoenzyme into a dimer of regulatory subunits bound to four cAMP and two free monomeric catalytic subunits. Four different regulatory subunits and three catalytic subunits have been identified in humans. cAMP-dependent phosphorylation of proteins by protein kinase A is important to many cellular processes, including differentiation, proliferation, and apoptosis. Constitutive activation of this gene caused either by somatic mutations, or genomic duplications of regions that include this gene, have been associated with hyperplasias and adenomas of the adrenal cortex and are linked to corticotropin-independent Cushing's syndrome. Alternative splicing results in multiple transcript variants encoding different isoforms. Tissue-specific isoforms that differ at the N-terminus have been described, and these isoforms may differ in the post-translational modifications that occur at the N-terminus of some isoforms. [provided by RefSeq, Jan 2015] (NCBI Entrez Gene Database, 5566)
Link: http://www.ncbi.nlm.nih.gov/gene/5566
Set type: interacting protein
Association: protein-protein associations from low-throughput or high-throughput protein-protein interaction data
Measurement: association by data aggregation

Genes (1252):
AAK1, AANAT, AARS1, AARSD1, ABCA1, ABCB1, ABCC8, ABCD1, ABCD3, ACACA, ACLY, ACOT8, ACOX1, ACP2, ACTG1, ACTG2, ACTN1, ACTN2, ACTN3, ACTN4, ADCY1, ADCY10, ADCY2, ADCY3, ADCY4,
ADCY5, ADCY6, ADCY7, ADCY8, ADCY9, ADD1, ADD2, ADK, ADNP, ADNP2, ADRB1, ADRB2, AFG3L2, AGL, AGPAT5, AHCY, AHNAK, AICDA, AIMP1, AIMP2, AJUBA, AKAP1, AKAP11, AKAP13, AKAP14,
AKAP19, AKAP3, AKAP5, AKAP7, AKAP8L, AKAP9, AKIP1, ALAD, ALB, ALDH18A1, ALDH1L2, ALDH2, ALDH3A2, ALOX5, ALYREF, ANKRD28, ANKRD52, ANP32A, ANXA1, ANXA2, ANXA7, AP1B1, AP2A1, AP2B1, AP2M1,
AP3B1, APC, APEH, APOBEC3G, APPL1, AQP2, AQP5, ARFGEF1, ARFGEF2, ARG1, ARHGAP4, ARHGDIA, ARHGEF2, ARHGEF7, ARPC1A, ARPC2, ARPC3, ARPC5, ARPC5L, ARRB2, ASAH1, ASIC1, ASIC3, ATAD1, ATAD3A,
ATAD3B, ATAD3C, ATE1, ATF1, ATG7, ATL3, ATP1A1, ATP1A2, ATP1A3, ATP1A4, ATP2A1, ATP2A2, ATP2A3, ATP2B1, ATP2B2, ATP2B3, ATP2B4, ATP4A, ATP5F1A, ATP5F1B, ATP6V1A, ATP6V1B2, ATP6V1H, ATXN1, ATXN10,
AURKA, AURKB, AVPR2, AXIN1, AXIN2, AZI2, BABAM2, BAD, BAG6, BARD1, BCAM, BCAP31, BCL2, BCL2A1, BCL2L1, BCL2L11, BCL2L2-PABPN1, BIRC5, BMAL1, BMP2K, BORA, BRAF, BRSK2, BTRC, BUB3,
BZW2, C2orf69, CA9, CAB39, CACNA1A, CACNA1B, CACNA1C, CACNA1E, CACNA1H, CACNB1, CACNB2, CACNG2, CAD, CALCOCO2, CALD1, CALM1, CALR, CALU, CAMK1D, CAMK2D, CAMK2G, CAMKK1, CAMKK2, CAND1, CANX,
CAP1, CAPN2, CAPRIN1, CAPZA1, CARD9, CARS1, CASP9, CAT, CAV1, CAVIN1, CBX1, CBX3, CBX5, CCDC148, CCDC88A, CCNA2, CCND1, CCT2, CCT3, CCT4, CCT5, CCT6A, CCT7, CCT8, CD44,
CDC25A, CDC34, CDC37, CDK11A, CDK11B, CDK16, CDK3, CDK5RAP2, CDKN2A, CDKN2D, CEBPB, CETN1, CETN2, CETN3, CFL1, CFTR, CHAF1A, CHAF1B, CHAMP1, CHD3, CHD4, CHD5, CHI3L1, CHLSN, CHMP2A,
CIITA, CKAP4, CLDN3, CLGN, CLPX, CLTC, CNOT10, CNOT11, CNOT3, COLGALT1, COPA, COPB1, COPB2, COPE, COPG1, COPG2, COPS4, CORO7, CPSF6, CPT1A, CREB1, CREB3, CREB3L1, CREB3L2, CREB3L3,
CREB3L4, CREB5, CREBBP, CREM, CRHR1, CSDE1, CSE1L, CSF2, CSF2RA, CSF2RB, CSK, CSNK1A1, CSNK2A1, CSTF3, CTBP2, CTNNA1, CTNNB1, CTPS1, CTPS2, CUL1, CUL3, CUL4A, CUL4B, CUL5, CUX1,
CYFIP1, CYFIP2, CYP17A1, CYP3A4, CYRIA, CYRIB, DACT1, DAP3, DARS1, DCAF7, DCD, DCTN2, DDB1, DDOST, DDR1, DDX20, DDX21, DDX5, DES, DHCR24, DHCR7, DHX15, DHX9, DICER1, DLAT,
DLST, DMTN, DNAJA1, DNAJA2, DNAJC13, DNAJC5, DNAJC9, DNM1, DNM1L, DNM2, DNM3, DOCK8, DPYSL2, DSC1, DSG1, DSP, DTNA, DTNB, DUOX1, DYNC1H1, DYNC1I2, DYNC1LI1, DYNC1LI2, DYNLL1, DYNLRB1,
DYRK1A, DYRK1B, ECPAS, EEF1D, EEF1G, EEF2, EEF2K, EFTUD2, EGFR, EIF3A, EIF3B, EIF3C, EIF3D, EIF3E, EIF3F, EIF3G, EIF3H, EIF3I, EIF3L, EIF4A1, EIF4A2, EIF4G1, EIF4G3, EIF5B, ELAVL1,
ELMO2, EMD, ENAH, ENO1, EP300, EP400, EPPK1, EPRS1, ERBB2, ERBB3, ERGIC3, ERLIN1, ERLIN2, ESPL1, ESR1, ESYT1, ESYT2, ETV1, ETV5, EWSR1, EXOC5, EXOSC10, EZR, F7, FAF2,
FAM117A, FAM117B, FAM120A, FAM53C, FAR1, FASN, FAT1, FBXO22, FBXW11, FDFT1, FER, FKBP5, FKBP8, FLG2, FLII, FLNA, FLNB, FMN1, FN1, FOS, FOXK1, FRAT1, FUS, FXYD1, FYN,
GABRB3, GABRR1, GAD1, GAD2, GAK, GALK1, GANAB, GAPDH, GARS1, GART, GATA3, GATA4, GCN1, GDNF, GEMIN4, GEMIN5, GFAP, GFPT1, GFPT2, GFRA1, GJA5, GJB1, GLCCI1, GLI1, GLI2,
GLI3, GMFB, GMPS, GNA11, GNA12, GNA13, GNA14, GNA15, GNAI2, GNAI3, GNAL, GNAO1, GNAQ, GNAS, GNAT3, GNB5, GNG2, GNL3, GNMT, GOLGB1, GP1BB, GPKOW, GPR161, GPRASP2, GPRC5A,
GRIA1, GRIA4, GRK1, GRK2, GRK3, GRK7, GRM2, GRM3, GRWD1, GSK3A, GSK3B, GSKIP, GSN, GSTA4, GTF2I, GUSB, GYS1, H1-4, H2AC4, H2AC7, H2AZ2, H2BC3, H2BC7, H3-3A, H3-4,
H4C6, HACD3, HADHA, HADHB, HAND1, HAND2, HARS1, HAT1, HDAC1, HDAC5, HDAC6, HDAC8, HEATR3, HIVEP1, HIVEP2, HLA-A, HMGB1, HMGCR, HMGN1, HMGN2, HNRNPA1, HNRNPA2B1, HNRNPA3, HNRNPC, HNRNPD,
HNRNPF, HNRNPH1, HNRNPK, HNRNPL, HNRNPM, HNRNPR, HNRNPU, HRH1, HRNR, HSD17B4, HSF1, HSP90AA1, HSP90AA2P, HSP90AA4P, HSP90AB1, HSP90AB2P, HSP90AB4P, HSP90B1, HSPA1B, HSPA4, HSPA5, HSPA8, HSPA9, HSPB1, HSPB6,
HSPB8, HSPD1, HSPH1, HUWE1, IARS1, IDH1, IDH2, IDS, IFNAR1, IGF2BP1, IGF2BP3, IKBIP, IKBKB, IKBKE, IKBKG, IL3, IL3RA, IL5, IL5RA, ILF2, ILF3, ILKAP, IMMT, IMPDH2, INTS1,
IPO5, IPO7, IPO8, IPO9, IQGAP1, IRF2, ITCH, ITGA2B, ITGA4, ITGB1, ITGB2, ITGB4, ITPKA, ITPKB, ITPR1, ITPR2, ITPR3, JAK2, JUP, KARS1, KAT8, KCNA4, KCNB1, KCNC2, KCND2,
KCNG2, KCNH2, KCNJ11, KCNJ12, KCNJ13, KCNJ2, KCNJ3, KCNJ5, KCNK3, KCNK9, KCNN2, KCNQ1, KCNS3, KCTD12, KDELR1, KDR, KEAP1, KHSRP, KIAA0232, KIF5A, KIF5B, KIF5C, KLC1, KLF1, KPNA3,
KPNA4, KPNB1, KRR1, KRT1, KRT10, KRT13, KRT14, KRT15, KRT16, KRT17, KRT18, KRT19, KRT2, KRT4, KRT5, KRT6A, KRT6B, KRT7, KRT77, KRT78, KRT79, KRT8, KRT80, KRT9, KSR1,
KTN1, LAMB2, LANCL1, LARP1, LARP4B, LARS1, LASP1, LCK, LCP1, LGALS3BP, LIMA1, LIMK1, LIPE, LMAN2, LPCAT1, LPCAT2, LRIF1, LRP1, LRP6, LRPPRC, LRRC8C, LRRK2, LYZ, LZTS2, M6PR,
MAP1B, MAP1LC3A, MAP2, MAP2K6, MAP3K11, MAP3K3, MAPK1, MAPK14, MAPK8, MAPKAPK5, MAPRE1, MAPT, MARCKS, MARK2, MARK3, MARK4, MARS1, MBP, MC4R, MCL1, MCM2, MCM4, MCM6, MCOLN1, MDN1,
MEF2D, MELK, MEP1B, MGMT, MIP, MLEC, MLXIPL, MOGS, MRE11, MSH2, MSH6, MSL3, MSN, MTA2, MVP, MYBPC3, MYH9, MYL6, MYLK, MYO1E, MYO1F, MYOM2, NAP1L1, NASP, NAT10,
NCAPG, NCF1, NCK1, NCK2, NCKAP1L, NCOA3, NCOR1, NCSTN, NDE1, NDRG1, NDUFS1, NDUFS4, NEDD4L, NEK9, NF1, NF2, NFATC1, NFATC2, NFKB1, NHERF2, NIBAN1, NIN, NINL, NLN, NMT1,
NOLC1, NOMO1, NONO, NOP2, NOS1, NOS3, NOXA1, NPM1, NPR1, NQO2, NR3C1, NR5A2, NRDC, NRG1, NSF, NSL1, NSUN2, NUAK1, NUCLEOLIN, NUDC, NUMA1, NUP85, NXPE4, OGDH, OGDHL,
OGT, OLA1, OPLAH, OTULINL, PABPC1, PABPC3, PABPC4, PAH, PAICS, PALM2AKAP2, PCBP1, PCBP2, PDC, PDCD2, PDCD6IP, PDE10A, PDE11A, PDE3A, PDE3B, PDE4A, PDE4B, PDE4C, PDE4D, PDE4DIP, PDE5A,
PDHA1, PDHB, PDIA4, PDIA6, PDPK1, PFKFB1, PFKFB2, PFKFB3, PFKL, PFKP, PHB1, PHGDH, PHKA1, PHKA2, PHKB, PHKG1, PHKG2, PHOX2A, PIGK, PIM1, PIN1, PJA2, PKD1, PKIA, PKIG,
PKM, PKN1, PKN2, PLAA, PLCB3, PLCG1, PLEC, PLIN1, PLIN3, PLN, PLOD1, PLS1, PLS3, POGZ, POLD1, POLD3, POLR1A, POLR1C, POTEE, POU2F1, POU3F2, POU5F1, PPA2, PPIA, PPL,
PPM1G, PPP1CA, PPP1CB, PPP1CC, PPP1R10, PPP1R14A, PPP1R14C, PPP1R17, PPP1R1A, PPP1R1B, PPP1R1C, PPP1R2, PPP1R3F, PPP1R8, PPP1R9A, PPP1R9B, PPP2CB, PPP2R2A, PPP2R5D, PPP5C, PPP6R1, PPP6R2, PPP6R3, PPT1, PRDX1,
PRKAA1, PRKAA2, PRKAB1, PRKAB2, PRKACB, PRKACG, PRKAG1, PRKAG2, PRKAR1A, PRKAR1B, PRKAR2A, PRKAR2B, PRKCA, PRKCB, PRKCD, PRKCSH, PRKDC, PRKG1, PRKN, PRMT1, PRMT5, PRPF19, PRPF6, PRPF8, PRR4,
PSEN1, PSMA2, PSMA4, PSMA6, PSMA7, PSMB1, PSMB4, PSMC1, PSMC2, PSMC3, PSMC4, PSMC5, PSMC6, PSMD1, PSMD11, PSMD12, PSMD13, PSMD14, PSMD2, PSMD3, PSMD4, PSMD6, PSMD7, PTBP1, PTGDR,
PTGES3, PTGIR, PTK2B, PTPN12, PTPN13, PTPN7, PTPRR, PUF60, PXN, QARS, RACK1, RAF1, RAN, RANBP2, RANBP9, RANGAP1, RAP1A, RAP1B, RAP1GAP, RAP1GAP2, RARA, RARG, RARS1, RASGRF1, RASGRP2,
RASGRP3, RASSF1, RB1, RBBP4, RBBP7, RBL1, RBL2, RELA, RET, RGS10, RGS13, RGS14, RHOA, RNF169, RNH1, RNPEP, RPA2, RPL10, RPL10A, RPL11, RPL12, RPL13, RPL13A, RPL14, RPL15,
RPL17, RPL18, RPL18A, RPL19, RPL22, RPL23, RPL23A, RPL24, RPL27, RPL27A, RPL3, RPL30, RPL31, RPL35A, RPL37A, RPL4, RPL5, RPL6, RPL7, RPL7A, RPL8, RPLP0, RPLP1, RPN1, RPN2,
RPS10, RPS11, RPS12, RPS13, RPS14, RPS15A, RPS16, RPS18, RPS19, RPS2, RPS20, RPS21, RPS23, RPS24, RPS25, RPS26, RPS27, RPS28, RPS29, RPS3, RPS3A, RPS4X, RPS5, RPS6, RPS6KA1,
RPS6KA2, RPS6KA3, RPS6KA4, RPS6KA6, RPS7, RPS8, RPS9, RPSA, RRAD, RRBP1, RRM1, RSBN1, RUVBL1, RUVBL2, RXFP1, RXRA, RYR1, RYR2, S100A8, S100A9, SART3, SCAMP3, SCCPDH, SCFD2, SCYL1,
SDC1, SDC2, SDC3, SDC4, SDHA, SEC14L2, SEC23B, SEC63, SERBP1, SERPINB4, SERPINB8, SERPINF1, SERPINH1, SF3A1, SF3B1, SF3B2, SF3B3, SF3B4, SFN, SFPQ, SFXN3, SGK1, SGPL1, SH3BP1, SH3GL1,
SH3GLB1, SHCBP1, SHPRH, SI, SIK1, SIK2, SIK3, SIPA1L1, SIPA1L2, SIPA1L3, SIRT7, SKI, SLC1A5, SLC25A12, SLC25A13, SLC25A24, SLC2A2, SLC39A7, SLC3A2, SLC4A4, SLC7A5, SMARCA4, SMARCB1, SMC4, SMG5,
SMG6, SNAI1, SNAP23, SNAP25, SNAP29, SNAPIN, SNRNP200, SNRPD2, SNRPD3, SORBS3, SOX9, SPR, SPTAN1, SPTBN1, SQOR, SQSTM1, SRC, SREBF1, SRF, SRP14, SRP9, SRPK1, SRPRA, SRSF1, SRSF7,
SSH1, STAT3, STAU1, STIP1, STK10, STK11, STK24, STK3, STK4, STMN1, STMN2, STRADA, STRADB, STRAP, STX3, STXBP2, SUB1, SUFU, SUN2, SURF4, SYK, SYN1, SYN2, SYNCRIP, TAL1,
TANK, TARS1, TBK1, TBKBP1, TBXA2R, TCF3, TCP1, TECR, TFAM, TFAP2A, TFG, TGM2, TGM3, TH, THOP1, TIMM50, TMED10, TMED2, TMED9, TMPO, TNIK, TNK1, TNK2, TNNI3, TNP1,
TNP2, TNPO1, TNPO2, TP53, TP53BP1, TP73, TPD52, TPH1, TPH2, TPP1, TPPP, TPR, TRAP1, TRIM28, TRIP10, TRIP13, TRMT10A, TROAP, TRPM8, TRPV1, TRPV4, TTN, TUBA1B, TUBA1C, TUBA4A,
TUBAL3, TUBB, TUBB1, TUBB3, TUBB4A, TUBB4B, TUBB8, TUBGCP2, TUBGCP3, TUFM, TUT4, UBA1, UBA52, UBA7, UBC, UBE3C, UBQLN2, UBR5, UGDH, UHRF1, ULK3, UPF1, UQCRC2, USO1, USP11,
USP15, USP44, USP47, USP49, VAMP1, VAMP2, VAMP3, VAMP8, VAPA, VAPB, VARS1, VASP, VCP, VDAC2, VDR, VEGFA, VIM, VPS35, VTN, WASF1, WASF2, WASHC5, WDR6, WDR77, WT1,
XPO1, XPO4, XPO7, XPOT, XRCC4, XRCC5, XRCC6, YARS2, YBEY, YBX1, YWHAB, YWHAE, YWHAG, YWHAH, YWHAQ, YWHAZ, ZBED4, ZMPSTE24, ZNF16, ZNF280D, ZNF283, ZNF460, ZNF516, ZNF552, ZNF670,
ZNF8, ZWILCH
